Therapeutic Target Database, successful target

Drugs by highest clinical status
Approved: Capivasertib (modulator)
Phase 2: GSK2141795 (modulator); ARQ 092 (modulator); MK-2206 (modulator)
Phase 1: SR13668 (modulator); TCN-P (modulator); GSK690693 (modulator); BAY1125976 (modulator); LYS-6KAKT1 (modulator); LY2780301 (modulator); XL418 (modulator); M2698 (inhibitor)
Investigative: ISC-4 (inhibitor); Akt inhibitor VIII (inhibitor); PMID20005102C1 (inhibitor)

Function: AKT3 is one of 3 closely related serine/threonine-protein kinases (AKT1, AKT2 and AKT3) called the AKT kinase, and which regulate many processes including metabolism, proliferation, cell survival, growth and angiogenesis. This is mediated through serine and/or threonine phosphorylation of a range of downstream substrates. Over 100 substrate candidates have been reported so far, but for most of them, no isoform specificity has been reported. AKT3 is the least studied AKT isoform. It plays an important role in brain development and is crucial for the viability of malignant glioma cells. AKT3 isoform may also be the key molecule in up-regulation and down-regulation of MMP13 via IL13. Required for the coordination of mitochondrial biogenesis with growth factor-induced increases in cellular energy demands. Down-regulation by RNA interference reduces the expression of the phosphorylated form of BAD, resulting in the induction of caspase-dependent apoptosis.
EC number: EC 2.7.11.1
Class: Kinase
Synonyms: STK-2; RAC-PK-gamma; Protein kinase B gamma; Protein kinase Akt-3; PKBG; PKB gamma
Gene: AKT3
Target: RAC-gamma serine/threonine-protein kinase (AKT3)
